KCNAB2 (Homo sapiens): relations recorded in MSigDB transcription factor motif sets

KCNAB2 has its expression controlled by ETS1; ETS2; ETV4; GABPB1; KAT2B; TCF3.